microRNA set: MIR22HG
Species: Homo sapiens
Database: miEAA, miRTarBase mature

microRNAs (1):
hsa-miR-26b-5p
